Organism: Danio rerio
Source: Alliance of Genome Resources disease annotations
Evidence codes: IEA electronic annotation

Associated genes (1):
- sox32 (SRY-box transcription factor 32): implicated via orthology, IEA based on SRY (Hsa)

Disease: 46,XX sex reversal 1
A 46,XX sex reversal that has material basis in translocation of SRY onto the X chromosome.
Identifier: DOID:0111761
Synonyms: 46,XX GONADAL DYSGENESIS, COMPLETE, SRY-POSITIVE; 46,XX SEX REVERSAL, SRY-POSITIVE; SRXX1; SRY-positive XX male
Parent terms: is a X-linked dominant disease; is a 46,XX sex reversal; is a 46 XX gonadal dysgenesis
